Organism: Homo sapiens
Source: Human Protein Atlas

Genes (11):
GLI2, SHH, CNOT1, ZIC2, CDON, PTCH1, STAG2, FGFR1, SIX3, TGIF1, PLCH1

Gene class: Holoprosencephaly
